newborn respiratory distress syndrome
Xenopus laevis, Alliance of Genome Resources disease annotations

A respiratory failure that is characterized by deficiency of the surfactant coating the inner surface of the lungs, by failure of the lungs to expand and contract properly during breathing with resulting collapse, and by the accumulation of a protein-containing film lining the alveoli and their ducts.

Identifier: DOID:12716
Synonyms: NEONATAL RESPIRATORY DISTRESS; Neonatal Respiratory Distress Syndrome; pulmonary hypoperfusion syndrome of newborn; respiratory distress syndrome of newborn
Parent terms: is a respiratory failure; is a lung disease; is a Premature Infant Diseases
Child terms with annotated genes: autosomal recessive distal hereditary motor neuronopathy 1 (1); Hyaline Membrane Disease (2)
Evidence codes: IEA electronic annotation

Associated genes (28):
- adcy9.S (adenylate cyclase 9 S homeolog): implicated via orthology, IEA based on ADCY9 (Hsa)
- erf.S (ETS2 repressor factor S homeolog): implicated via orthology, IEA based on ERF (Hsa)
- scnn1b.L (sodium channel, non voltage gated 1 beta subunit L homeolog): marker via orthology, IEA based on SCNN1B (Hsa)
- sod1.L (superoxide dismutase 1 L homeolog): implicated via orthology, IEA based on SOD1 (Hsa)
- sftpc.L (surfactant, pulmonary-associated protein C L homeolog): marker via orthology, IEA based on SFTPC (Hsa)
- cat.3.L (catalase, gene 3 L homeolog): implicated via orthology, IEA based on CAT (Hsa)
- adcy9.L (adenylate cyclase 9 L homeolog): implicated via orthology, IEA based on ADCY9 (Hsa)
- mbl2.L (mannose binding lectin 2 L homeolog): marker via orthology, IEA based on MBL2 (Hsa)
- npsr1.L (neuropeptide S receptor 1 L homeolog): implicated via orthology, IEA based on NPSR1 (Hsa)
- sftpa1.L (surfactant protein A1 L homeolog): implicated via orthology, IEA based on SFTPA1 (Hsa)
- lpcat1.S (lysophosphatidylcholine acyltransferase 1 S homeolog): implicated via orthology, IEA based on LPCAT1 (Hsa)
- hmox1.S (heme oxygenase 1 S homeolog): marker via orthology, IEA based on HMOX1 (Hsa)
- erf.L (ETS2 repressor factor L homeolog): implicated via orthology, IEA based on ERF (Hsa)
- sod1.S (superoxide dismutase 1 S homeolog): implicated via orthology, IEA based on SOD1 (Hsa)
- sftpb.S (surfactant, pulmonary-associated protein B S homeolog): implicated via orthology, IEA based on SFTPB (Hsa)
- cat.L (catalase, gene 1 L homeolog): implicated via orthology, IEA based on CAT (Hsa)
- abca3.S (ATP binding cassette subfamily A member 3 S homeolog): implicated via orthology, IEA based on ABCA3 (Hsa)
- hmox1.L (heme oxygenase 1 L homeolog): marker via orthology, IEA based on HMOX1 (Hsa)
- nkx2-1.L (NK2 homeobox 1 L homeolog): implicated via orthology, IEA based on NKX2-1 (Hsa)
- scnn1b.S (sodium channel, non voltage gated 1 beta subunit S homeolog): marker via orthology, IEA based on SCNN1B (Hsa)
- sftpb.L (surfactant, pulmonary-associated protein B L homeolog): implicated via orthology, IEA based on SFTPB (Hsa)
- scnn1a.S (sodium channel, non voltage gated 1 alpha subunit S homeolog): implicated via orthology, IEA based on SCNN1A (Hsa)
- sftpc.S (surfactant, pulmonary-associated protein C S homeolog): marker via orthology, IEA based on SFTPC (Hsa)
- cat.2.S (catalase, gene 2 S homeolog): implicated via orthology, IEA based on CAT (Hsa)
- cat.3.S (catalase, gene 3 S homeolog): implicated via orthology, IEA based on CAT (Hsa)
- cat.2.L (catalase, gene 2 L homeolog): implicated via orthology, IEA based on CAT (Hsa)
- scnn1a.L (sodium channel, non voltage gated 1 alpha subunit L homeolog): implicated via orthology, IEA based on SCNN1A (Hsa)
- abca3.L (ATP binding cassette subfamily A member 3 L homeolog): implicated via orthology, IEA based on ABCA3 (Hsa)

Further genes annotated to more specific terms (3):
- col2a1.L (collagen, type II, alpha 1 L homeolog)
- col2a1.S (collagen, type II, alpha 1 S homeolog)
- ighmbp2.L (immunoglobulin mu DNA binding protein 2 L homeolog)
